Organism: Bos taurus
Source: Gene Ontology annotations
Aspect: biological process
Evidence codes: IEA electronic annotation

Genes annotated directly: involved in, IEA (5):
DLGAP4, RAP1B, FILIP1, DLGAP3, ARHGAP44

Further genes annotated to more specific terms (4):
- DIXDC1 (DIX domain containing 1)
- WASF3 (WASP family member 3)
- SPTB (spectrin beta, erythrocytic)
- PFN2 (profilin 2)

GO term: modification of postsynaptic structure
Any process that modifies the structure of a postsynapse.
Identifier: GO:0099010
Parent terms: is a modification of synaptic structure
Child terms with annotated genes: modification of postsynaptic actin cytoskeleton (4)
